# BRD3 (bromodomain containing 3) (part 6 of 7)

Organism: Homo sapiens
Source: GTRD 20.06
Method: at least one ChIP-seq meta-cluster of the factor in the promoter, -1000 to +100 bp from the transcription start site

Bound genes, continued:
LINC01562, ENSG00000261304, PUS1, RBMS3-AS3, PPP3CB-AS1, CDC42SE2, GINS4, ENSG00000245750, KLF17P2, LOC100507250, STX5-DT, ADARB1, EIF5AP2, ENSG00000232121, MIF, RGP1, IMP3, MCOLN2, SH2B1, MYH10, AL121906.1, AC074286.1, GRINA, TRO, ZNF516-AS1,
AP1AR, ATP4A, PPP1CA, CCDC148, UBE2Z, ENSG00000280122, MS4A4E, SPDYC, LINGO3, PPP1R10, LINC02210-CRHR1, CRIPT, TASP1, GLTP, DEPP1, ENSG00000256969, PLCXD1, DERL2, ZNF692, GIGYF1, DEF8, PCGF3-AS2, ENSG00000223725, IRF7, ITPRIPL2,
IFI27L2, FRAT2, LINC02363, DCDC1, ZNF354A, NCOA2, MARCHF7, C2orf68, CCDC157, CISTR, UQCRB, LPO, SAP30BP, PSME4, GREB1L-DT, HNRNPM, SLC22A4, DCTN3, TM2D3, EIF2S1, C20orf204, PPP2R2B, KCNAB2, FLVCR2-AS1, ENSG00000266086,
AAR2, AC099066.1, SDC1, TMX4, NR4A1, PGRMC1, GRPEL1, TAF6, VCF2, KIF18B, CKAP5, SCDAL, GNB2, SERTAD3-AS1, HIP1R, TENT4A, OR10J6P, CCNB2, ARIH1, MISFA, BBX, MIR6833, NFU1, CDC14A, CNBP,
ACAT2, RBM33-DT, HDAC8, FAM3D, AC103724.3, PSMA2, PASK, AC019211.1, AP000864.1, RPL7L1, ENSG00000281501, HAGHL, ENSG00000253553, INTS1, ENSG00000236208, OAF, PSMD3, ZXDC, EML6, LOC101927557, ENSG00000224459, WWP1, DCP2, RN7SL1, EFHB,
TMEM273, AC025162.2, LINC02843, DBX2, ENSG00000263809, ELOVL6, ENSG00000154874, HMG20B, ANXA5, H3-3A, ALDH1A3-AS1, LOC100130548, TMEM126A, HAUS2, MYO5B, RUMY1, LCMT1-AS1, TM2D2, AC012615.2, MGST1, BX284668.6, STAC3, TRMT2A, CDH26, ZNF638,
RECK, PTGR1, ENSG00000232491, ENSG00000269038, ZNF490, HAUS4, DOCK7-DT, DGKZ, NDUFS4, ENSG00000257126, TOMM22, CNOT11, IL13RA1, ENSG00000255507, OTUD1, MIR2113HG, ENSG00000136315, HYLS1, GAS2L3, LINC01780, COTL1, ENSG00000149557, NUP153, FH, AIMP1,
H3C4, NFKBIA, CDCA2, TRIM26, SLC43A3, CLEC4M, TBC1D23, BEST3, ENSG00000260213, TNFRSF10B-AS1, ENSG00000237892, ZBED8L, PHIP, REX1BD, SHPRH, TRBV12-2, ZDHHC2, PTPN14, CEACAM21, POFUT1, KIF20A, RBIS, INTS6L-AS1, ENSG00000253395, TCEA1,
KLHL26, CHEK1, RBPJ, KIAA0040, SPI1, RHEB, DVL3, CASP7, ENSG00000235943, YIPF2, EHD3, MRPL19, B2M, PHKB, SPINK9, NPIPB2, SMC4, CYB5R1, MTHFS, TAF9B, AL359764.1, TMEM86B, ENSG00000255968, AP000769.2, AC005324.5,
ARHGAP17, ACTN1, CCDC174, RAB5C, SPTLC2, XKR7, TSPAN5, ENSG00000279296, NKRF, MXD1, TNPO1, MED12L, ZFC3H1, NEMF, NMI, PABIR2, NRG3, C1orf216, THUMPD3-AS1, ST7-AS1, AL138762.1, PDGFA, HIF1AN, PLEKHH3, DOHH,
GPS2P2, MPLKIP, DOCK10, ITK, RPS21-DT, SDHA, WASL-DT, CORO7, FIBP, PFKM, TDG, ZNF575, NBPF11, SLC8B1, RBM27, IQSEC1, CAVIN1, CSRP1, PAFAH2, ZFYVE26, KIF14, LRP12, PRECSIT, SQSTM1, PPCDC,
RIOX2, DHCR7, KCNE1, ART3, ZDBF2, RNU6-204P, ENSG00000272994, AL392089.1, TIMMDC1, KCNMA1, AC106052.1, IGF2BP1, ENSG00000251396, CBFA2T2, ZSWIM3, ENSG00000260778, MAF1, TSPAN4, ATPSCKMT, ENSG00000250222, TRIM4, SLC27A1, AC073050.1, ENSG00000262583, RPL26P4,
DDX20, C20orf96, INPP5J, MACROD2, MICAL3, PAIP1, CDCA5, USP36, CD244, ELP1, ZNF629, RPP25, UBXN8, ENSG00000261029, KPNA4, ALKAL1, VPS9D1, ZBED8, MT-TW, LBX2, OSTCP1, FUT1, USP3-AS1, TMEM63A, ENSG00000203363,
LOC105372295, MDC1, ENSG00000229862, PSMB7, KICS2, TXNL4B, WHRN, AP000781.1, THAP9, TMEM147, FBXL14, KDM4A, FAM88B, FGF11, ENSG00000257221, KPNA5, NTRK3, ARMCX2, ENSG00000231424, PCDH1, CLIP3, ENSG00000237301, ZNF426-DT, ENSG00000280530, INS-IGF2,
NKTR, AIFM1, MXD4, AL353708.1, SEPTIN5, SF1, MRPL55, LIN7C, BDNF-AS, AC090844.2, SLC66A3, LRR1, DCUN1D1, BUB1, STING1, TRIQK, NEGR1, IMP4, ENSG00000234685, GPR68, SESN3, VGF, TOP2B, AC243585.2, ELF1,
ATP2B1-AS1, CEP68, CFI, NARS2, PRICKLE3, EPN2, ENSG00000260774, LINC01843, CMTR2, SNORA71E, SOX11, BCAT2, CPNE4, INO80B, C10orf71, SEPTIN7, CDCA3, MRNIP, C1GALT1C1L, LOC124900192, MIR5684, TBC1D10A, CPE, WNT2B, ADAD2-AS1,
FAM124B, UBQLN2, ENSG00000248444, ARHGAP31-AS1, ABCC8, AKT2, KANSL3, CYP27C1, VPS33B-DT, ENSG00000279446, ENSG00000258017, PPP1R14B-AS1, ANTXR2, APOC2, DCAF1, CCDC88C, FERMT1, PAPLN, PMS1, RNA5SP418, WDR18, LOC124906209, GRWD1, NCAPH2, ENSG00000254779,
TMEM116, FANCM, UNC13B, EEF1AKMT3, MFSD6, WLS, H1-3, LYN, AL596442.2, MED21, RRP8, DRG1, DIP2C, ENSG00000232104, AC092117.1, ENSG00000257622, ABCF2, CDC42EP4, ZNF273, TSFM, RPL37A, SYT5, C19orf73, CCDC183, PLCL1,
FOXQ1, CDK5P1, HTATSF1, FUT7, TJP3, LINC02872, SMG7-AS1, SETD6, RAB17, FKBP2, SNORA81, AC008735.2, PEX11G, HEG1, YJU2, MFN1, AL357874.2, SNX8, TRAF3IP2-AS1, AC009086.2, DMXL1, MCTP2, MGP, RBKS, TAF1,
VBP1, RASGRP4, CLPTM1, MAPK12, SPATC1L, STX8, AC233702.9, ENSG00000255513, EHF, TLCD4, JAM3, USF1, PLK2, AC018553.2, IKBIP, LACC1, FAM151B-DT, FBXO5, TBC1D9B, AC008622.2, SCAND1, LINC01829, THAP8, SFXN2, RAB1A,
QSOX2, AC021491.1, GPR20, DNAAF10, NQO1, ENSG00000251161, SUGP2, PSMA3-AS1, HNRNPA0, SLC30A6, CCS, DCTN6, LMAN2, DCUN1D5, POGZ, LNCATV, ENSG00000268186, ZNF7, AC003685.1, RAP1GDS1, U47924.1, ENSG00000260274, ENSG00000151067, ZNF280D, WDFY2,
MIR6763, LOC100506274, AKAP11, ENSG00000204055, ENSG00000259300, RINT1, LINC01503, GDPGP1, SRBD1, MIR3611, GIMAP6, MT1G, LINC03050, MUC22, MTERF1, ASF1A, CNRIP1, ENSG00000259984, MEGF10, TRIM9, PDPK1, MORN3, EEF1D, ZZEF1, ZNF213,
BCKDHA, DDX11-AS1, PLEKHA8P1, LNPEP, ROCK1, ENO1, CFL1, GET1, TOMM7, ENSG00000233352, ASGR2, TUBGCP3, SLC35A1, AQP4-AS1, RAD21L1, RNU6-992P, EGLN2, GOLGA4-AS1, ARHGEF10, ENSG00000260475, CXCL12, VEZF1, TBL1XR1, CYP2U1, ENSG00000260007,
TMEM218, TBL3, C19orf25, TFEC, ENSG00000249333, SMURF2, AP003555.1, AC010333.3, LAMTOR4, ENSG00000256083, NSMF, FADS2, ENSG00000267618, CASTOR1, HEBP1, MYO1B-AS1, IREB2, EMILIN1, EXTL3, DMAC2L, WDR19, H2AC16, ENSG00000271849, TSEN34, ENSG00000253186,
DPH6-DT, MCUR1, ENSG00000280229, ADNP, C21orf58, PSD3, PI4KA, ENSG00000230322, PFDN4, TMCC2, ABCC4, TMEM30A-DT, GABBR1, ENSG00000144785, TSPYL5, ASMER1, ANKRD22, C12orf56, IL23A, C9orf43, H2AC13, AC011731.1, LOC124904048, TOB1, CNNM3,
COL12A1, ANKRD13C, NUDT16L1, GON7, ANKRA2, IZUMO1, ENSG00000240063, RELT, BFAR, GRK6, RAET1K, ENSG00000271991, MIR4297, TSPAN14, TACC3, ACKR5, PIGU, MTTP, CACNA1D, DHRS7, CHRNA5, SBF2, NEIL2, PFDN5, IQGAP1,
CCSER2, GDAP1, RN7SL216P, FRG1CP, EPM2A, RTL8B, SMS, SPAG4, RALGPS2, CPT1C, ENSG00000268804, LINC02106, SULT6B1, ENSG00000231170, YWHAG, HTRA3, MYO1D, LOC105377155, CYP27B1, MRM1, S100A14, MISP3, BCL2L1-AS1, ENAH, H2BC7,
LINC00863, MAP3K10, GPAT3, PDXDC2P-NPIPB14P, PPAT, ENSG00000272277, ENSG00000277496, NOC2L, ABHD3, SSU72, EPHB6, NAP1L4, MARK3, SMIM13, LINC03040, PTPN13, ENSG00000254860, ARL8A, THAP5, FGF5, RTP4, IGFBP4, ZNF761, WDR44, KRABD5,
STAT6, NAA80, ENSG00000273270, AKR1C2, RAB35-AS1, TRDMT1, PTPN11, RWDD2B, HCLS1, PARPBP, PSMC6, AP000808.1, OSBPL7, COQ8B, TAPBP, Vault-3, GTF2H1, PARAIL, HMGN1, HDHD5-AS1, NPPC, GALC, SUFU, HNMT, ZSCAN30,
EEA1, SLIRP, CCNO-DT, AP1G2, AP001412.1, BAZ1A-AS1, MRNIP-DT, SH3TC1, RPS4XP14, LINC01970, ENSG00000239985, PACS2, RNU7-156P, AL161729.2, HIVEP1, HEATR3, ENSG00000260148, ENSG00000248840, PGLS-DT, PRKAG1, RABEPK, SEC31A, ILRUN, EPX, ENSG00000226200,
AC026691.1, ZNF354B, MASCRNA, MACROH2A1, F2RL2, CALHM2, ENSG00000266441, ZYX, ENSG00000274086, DYNLRB1, ACOX1, LINC01264, PLEKHG4, GLI3, ATP8A1, TXNDC9, SMIM10L1, ATPAF2, DIAPH2, IARS1, TIGAR, TMEM232, ENSG00000252337, GNAT2, ENSG00000261420,
SLC23A2, MOB3C, SOS1, BZW2, SERPINF1, RNF32-DT, ARHGEF26-AS1, PLCD4, OLFML2A, WWC3, PDK3, SUMF2, NTPCR, ALG5, LOC105377198, ENSG00000260455, POLR1G, TDRP, RFTN2, PCED1A, DPM1, DBT, ADPRS, LINC02985, SLC26A2,
EGLN3, DNAJC24, PKP4, PBXIP1, TCERG1, LOC124900372, ENSG00000255198, ENSG00000277444, ARHGAP30, ZNF200, MFSD12, SPIDR, SNRPA, ENSG00000225914, SNX21, AC026780.2, TMEM229B, R3HDM2, VPS54, C7orf25, ENSG00000111671, GTF3C1, CXCL16, SSU72-AS1, BRCA2,
AGBL4-AS1, CDKN1A, TMEM213, RPL32, SRSF3, ACAP1, ADAM22, SLC22A5, NUDT5, MEX3D, ENSG00000276185, CTBP2, AC023509.3, ENSG00000279962, AL354824.1, MAP7D3, ZNF827, PSMA4, DPY19L2P1, LOC124900275, ENSG00000215023, ENSG00000258777, ENSG00000271853, DCAF13, PSMG3-AS1,
SCARNA2, TSTD2, ENSG00000232912, PLCB2, AC013394.1, TLR4, H2AC8, CNOT12, ZNF174, ENSG00000257953, ENSG00000215464, CYP27A1, LINC00533, ENSG00000279602, TAPT1-AS1, CEMIP2, BNC2-AS1, BIRC2, SNX24, LINC02191, USP10, CCDC136, LGALS1, BPNT2, ATP6V0E1P1,
ENSG00000266969, GAP43, RNA5SP94, H2AC7, ZNF285, INPP1, ENSG00000263884, SNORD104, IKZF3, TWF2-DT, PYGL, AGTPBP1, MIR7155, AP003419.3, RNA5SP44, C19orf12, MED29, USP16, CTSZ, AC116667.1, DOK1, TCTA, ZNF569, RNF4, ENSG00000253720,
TFDP1, ENSG00000233081, MRPL17, ZBTB3, STIM1, SHROOM1, SAT1-DT, SERTAD1, ADGRG3, SWSAP1, FURIN, TMEM129, COQ10A, LINC02737, ARPP21, SPRYD4, CCDC190, ENSG00000224418, CRYZ, IFRD1, PHLDA1, DHCR7-DT, GRB7, TMEM92, MOGS,
MAP2K4P1, STK38, FAM186B, MRPL37, CIP2A, TAGLN2, HSD17B4, PDE4B, AC048383.1, SETX, SIX3, AGPS, GMEB1, AP1S2, FOXM1, LINC01315, ZMYM5, TRAV34, UNC50, DRAM1, AL035420.3, PGD, AC005392.3, SH2D6, PRELID1,
ORMDL1, LEMD1-AS1, EFHD2, LINC02018, CEP41, H1-4, SNORD84, EIF4A2, ENSG00000249249, CDC23, MALT1, AL662844.4, ANKAR, BMI1, B3GNT9, TMEM132A, TRIM55, LCP1, AC080078.1, PRICKLE1, LIG3, MIR4716, KAT2B, TMPRSS4, ENSG00000232022,
ZNF521, RNASEH1, PDCD6IP, COL25A1, HEXA, DENND4C, ENSG00000238279, PCOLCE-AS1, KMT2C, TPI1P2, SPARC, KISS1R, APC, ANKRD28, GSG1L, AC090286.1, LOC105371773, CRYBA1, PLAGL2, RPL8P5, HS3ST3B1, OPN4, IFT25, SNX2, SSNA1,
RNA5SP131, TMEM187, AL139412.1, NKD2, SCAND3, ZNF506, SNHG28, STX17, HSPB6, IKBKB-DT, AK7, AC135050.4, FASN, ENSG00000254067, AC092119.3, ENSG00000280167, ATP6V1C2, GMPR, ABCC10, ZMYND8, ETS1, DPF1, NAGPA-AS1, NEK9, COPRS,
KBTBD11-OT1, CLIC2, PEBP4, CNIH3, SUCLA2-AS1, MAX, H2AC6, FAM81A, SLC10A7, OPA1, ENSG00000233268, FLJ12825, MIR4748, MRPL54, ENSG00000227398, ENSG00000226472, ENSG00000259164, HAGH, ENSG00000279322, COCH, TOP1MT, ENSG00000233203, COX6B1, GMEB2, ENSG00000250644,
CDK6, EDF1, DDX28, ABCA4, LINC01132, NDUFA1, ENSG00000248949, NDUFA11, RTL6, ZNF568, GRIK3, EPHA1, CHROMR, HYPK, NGEF, TJP1, AF111167.1, MCM8-AS1, BLNK, TAGLN, ERICH6-AS1, CSPG4, GLT1D1, NFKBID, LOC100505942,
ZNF808, ENSG00000268133, GRIK1-AS3, ARID5A, FGF4, PTGR2, ZBTB7C, NOXO1, AL031710.2, PABPN1, ENSG00000279742, CEBPB-AS1, RAE1, AL513211.1, AC009961.1, VPS8, LINC01504, ENSG00000236617, GATD1-DT, ENSG00000226644, GALNT18, PPP1R9A-AS1, TMEM14B-DT, LRCH4, ITGB1,
ENSG00000282804, RTL8C, CFAP418-AS1, LOC105373496, TNFSF12, ZNF689, AC008825.1, NDFIP2-AS1, ATXN1, PPP1R12B, DCTN4, AC083880.1, PIK3R4, STEAP3, SAFB2, ZBTB14, KANK2, KIF5C, ZDHHC5, ENSG00000256843, AUH, TRGJP1, RPS17, CCDC125, MCM9,
ZNF503-AS1, NFIX, SEPTIN10, SMIM14-DT, ENSG00000230992, JPH2, DEF6, GRAMD1B, VRK1, PAAF1, LINC01549, FUT8, ME3, ENSG00000280211, ENSG00000226356, CPXM1, NABP1, KRT10-AS1, CDS2, NFE4, AC079447.1, APP-DT, KRTCAP2, NAV2-AS3, TCAIM,
IPMK, SLU7, LMBRD1, CARD6, CCDC9B, RPL13AP27, PHF20L1, PLCB3, PTX4, ZNF561, IFITM3, AC087276.2, ENSG00000279136, WDR70, FOLR2, SNORA50C, CTF1, ENSG00000205361, SBF2-AS1, TMEM216, RNU6-2, TMEM231, ZNF613, ZNF592, CGREF1,
HABP4, ETNK1-DT, MAPK15, LINC01998, LINC01625, DSP, ALDH18A1, PIAS2, ZNF496, IFT88, GALNT7, ATF6, ENSG00000176933, FAF1, SCPEP1, WDR31, RN7SK, TOP3B, CEBPZ, ENSG00000260641, NOP53, ZNF675, AP2A1, SNORA73A, PXYLP1,
GACAT2, CBX1, ARPP19, GSKIP, ING3, ATP5F1C, MARCKS, HSPA13, P2RY8, CNTNAP2, XBP1, F11R, AEN, DENND2B, TOMM20, CPTP, C8orf48, MACO1, FLNB, GALNT4, TRIM16L, AC004854.2, MAP3K4, ENSG00000262304, CNTN4,
EIPR1, RAB8B, CFAP70, LINC01972, NUFIP2, MBLAC1, HOTAIRM1, VPS4B, MORN1, ENSG00000279048, NR5A2, CCZ1P1, NIPSNAP2, AC005387.2, OGFOD3, CCNH, ENSG00000213352, ENSG00000272834, FLNA, ZNF830, MYBPC2, MIR1284, NUDT4, DNAJC5, PHF8,
KDM4C, LOC100506235, TSC22D2, CLK3, AL645608.1, SPECC1, MTFR1L, RNF114, ENSG00000268061, CLIP2, C19orf47, MTF1, CCL2, ELL2, DENND4A, APH1B, SNRNP27, OGDHL, LINC02169, PTP4A1, TM2D1, TRIM59-IFT80, ENSG00000230124, DEPDC1B, ST3GAL5,
ST6GALNAC6, FAM133B, CHMP2A, FEZ2, ENSG00000224092, ENSG00000281641, RTF1, DAXX, PCCA, RBM41, CRK, AC013451.2, H2BC17, PPT2-EGFL8, GABPA, LDLR, AKR7A2, RPLP2, ZNF23, ARMCX6, C11orf24, SNORD96A, CHRNA6, NELFE, SMARCA4,
ZNF528-AS1, ENSG00000269514, ABTB1, ENSG00000228393, AC115618.1, AL354811.1, GARNL3, NDUFV3, HSPA4, NANP, AC027601.4, ENSG00000244286, STX1A, LINC00705, ZNF341, RPP40, RNVU1-27, NTRK2, DRC1, LOC124900414, IDH2, TMEM184B-AS1, ZNF83, ENSG00000251569, ENSG00000268870,
BCAS1, OTX1, CDC34, SLC38A1, MPZ, GTF2IRD2, TM4SF19-AS1, AUNIP, KLC2, ATG13, AC104123.1, ELP3, ALAS1, MT-TC, ZBTB37, SCAMP1, NPC2, BIVM, GSAP, AC012358.3, RN7SL752P, ZMYM4, AC044849.1, MIR3154, AC005261.2,
PHF1, ENSG00000282885, MIDN, FLT3, CDC45, ERP44, FAM135A, ACTN4, LIPT2, IKZF4, AC006449.2, VPS33A, MRE11, TICAM2, COP1, C1orf159, LINC02761, ENSG00000279827, H3C6, ZNF510, LRRK1, CDK20, ADIPOR2, CCN5, LEF1,
CASP2, EMX1, CLCN3, ENSG00000259424, INSYN2B, POLR2J3-UPK3BL2, HMGB3P29, MYL6B-AS1, AC010776.2, MIR3661, MIR4706, WWOX, CAMK2G, PLAGL1, PIGG, ITGA6, BFSP1, KMT5B, ENSG00000259066, CYB5R4, LIG4, PAICS, ENSG00000258924, DEMA1, SUPV3L1,
CDKAL1, ADAM10, PRIM1, LOC124906892, TMPPE, AC100793.2, CAD, PLS3-AS1, LIPA, FLRT2, TMX3, P4HB, ENSG00000215878, ENSG00000267268, ENSG00000226007, BPGM, APBB3, ENSG00000274605, ACYP1, GLS2, ARL4C, HMX2, AC105137.2, HABP2, ANKEF1,
PAK2, RPAP3, RAC2, SFXN1, ELOVL5, GLIPR1L1, CEACAM5, LINC00327, MAN1B1, AMH, GBA2, ZFAND2A-DT, LY75-CD302, MYG1, TSHR, LOC124900175, SATB2-AS1, TTC9, NAPA, NTMT1, VEGFC, GANC, ENSG00000183308, EHBP1, FHAD1,
NCSTN, HYI-AS1, MLLT10, H2BC4, NETO2, WFDC3, NOB1, PLK4, CBLB, HDGF, EXO5, CALCOCO2, IVD, GFOD1, CCDC28A-AS1, AC080075.1, RPS11, CPT1A, PHLDA1-AS1, TREX2, ERICH4, SOD3, UBE2B, ENSG00000281010, AP005264.1,
RNU7-124P, ANKRD42-DT, PTGES2-DT, DAAM1, UBXN1, PALMD, UHRF2, POLR2K, SLC44A3-AS1, GNS, AC015878.2, TMT1B, AC040904.1, SYT2, CCDC83, PTGES3L-AARSD1, AL121672.1, AL022328.3, SMKR1, MIR6782, TSN, RPL27, PIK3C2B, FZD7, STK25,
PDCD4, TMEM179B, SMAGP, CHST12, MIR4757, NRIP2, LINC00472, LOC101927259, ENSG00000229947, COPZ1, IL5, SLC25A14, AK6, PKNOX2, MGC12916, PRKAB1, NPW, POC5, PIP4K2C, IGF2BP3, ENSG00000254692, ARL5A, ENSG00000268173, SH3RF2, METTL3,
AC114956.1, AC022364.1, ZCCHC10, ANLN, TOP6BL, GHR, SWI5, ZNF444, SF3B6, ZEB2, PIEZO1, APOD, M1AP, KLF10, RIMS2, CLDN12, TMEM97, ALDH1B1, MRPS9, PNN, RAPGEFL1, PSMD2, ZNF366, ISLR2, MSRB2,
LAMB2, ZFP82, ENSG00000206417, AP000944.1, ZNF440, LOC101926907, AGL, LINC02882, LCTL, CLNS1A, GNE, ARHGAP8, TUT1, ENSG00000267179, ATP2A1, PRTG, LHX2, MHENCR, PSMC2, GBP3, SNORA21, RABGGTA, MMP25, SC5D, AC144836.1,
TAB3, ENSG00000267315, ZNF347, C1GALT1, ENSG00000235361, MAP4K4, ERGIC1, RHPN1, CLEC11A, DNAJC30, ENSG00000261485, MAK16, PLIN2, SECISBP2L, SLC38A12, MYO10, HLA-K, AC068196.1, IGF2R, DDB2, SLC35B4, ENSG00000275198, SLC60A2-DT, ATG5, ENSG00000242444,
SNORD99, RPS10P1, HOXA-AS3, MROH6, ENSG00000253330, PTPA, GGCTP1, ERICH5, VMA22, CHMP2B, DTL, NR2C1, USP42, RAB3A, IFNAR1, GOT1, AC010761.6, MRPS6, DDX41, AC009097.4, GRHPR, EXOC1L, LINC03146, PRMT3, ENSG00000164616,
TMEM233, CRAT, C10orf143, ZNF514, LINC00652, ABHD17C, CEP250, MRPL49, FOXO4, ENSG00000250455, Z99943.1, MKX, SIRPB2, KDM7A-DT, ATP13A4, AC245041.2, NUP42, C17orf75, LDAF1, PPIP5K2, PRIM2, MAD2L1BP, LINC01124, MAP9, MIR5093,
OSBPL8, AC018521.2, RAD50, ENSG00000279281, RNPEP, CDKL2, DDX39B, SFT2D3, RAB27B, NPLOC4, MAEA, AC011611.2, ENSG00000259238, SLC67A2, XPC, ENSG00000245552, CGAS, NEIL3, FBXO45, ZNF227, BTN2A1, MBD3L1, PRKD2, LINC01954, TMEM200C,
TGS1, SEMA3A, AP005273.1, HMG20A, OLMALINC, TSG101, SMIM7, EIF3L, RMND1, ARHGAP21, C10orf88, ENSG00000237252, UBAP2L, NOC3L, FAM162A, AF127936.1, SNHG8, QTGAL, NR2F2-AS1, COMMD8, KBTBD2, AC084211.1, CHKB, ANKRD65, LINC03102,
CEACAM19, CHI3L2, LINC00484, RPL5P24, RNF157, PTDSS1, ATP2C1, ZNF608, AC244453.3, MBD5, CEBPZOS, ATP5IF1, ENSG00000273155, RPS25, SMAD7, ICA1, THAP10, ENSG00000248740, SURF2, YES1, SCRN2, ANKRD17-DT, LINC00161, MICOS10, AP001160.2,
VPS13A-AS1, CNOT7, AC009309.1, THOC2, ZNF446, ENSG00000258728, SCTR-AS1, KAZALD1-DT, PRKG2, ITGB7, TAX1BP3, ENSG00000273674, ZNF639, AC005625.1, C12orf76, AL353801.3, ATP5F1D, IL16, MYOZ3, GTF2A2, ENSG00000233860, CWC25, DUS2, ENTPD8, STARD4-AS1,
CDK4, PSMA6, IMPDH2, FLVCR1, NFASC, ZCCHC24, TMEM200B, RPL26L1, IBA57, ENSG00000224311, MSRB1, ZNF41, TRANK1, MIR1470, ODF2L, ENSG00000258653, BICRAL, ENOPH1, MITD1, ENSG00000245468, SNX1, ELAPOR2, HCG11, PET100, RPS6P10,
PTPRD-AS1, HCFC1-AS1, LOC105378333, GOLGA7, SLC2A4RG, LOC124904917, CYREN, AC117394.2, AGAP4, AC023794.5, PPP1CC, PLP2, ENSG00000267340, MTLN, LOC100131496, TIMM8A, ENSG00000144455, CYP1B1, LINC01990, LRRC41, FKBP11, ARFGAP3, SNRNP48, AL512625.2, NHLRC4,
AL137071.1, WNK1, PPP1R12C, KIF5A, TEX12, LYSMD4, STX1B, SFXN3, KLF5, PKIB, FAM174C, AC016257.1, IRAG1-AS1, HOXA3, MKRN2, ENSG00000245910, CD99L2, NKAP, MRPL13, ENSG00000272556, PDIA3, MYO1C, CABLES2, RAB4B, PITPNC1,
ENSG00000267552, RBM22, NFATC2IP, CSNK1E, ENSG00000267477, TATDN1, GIMAP1-GIMAP5, RNA5S12, SCARB1, ERI1, BNIP2, LINC02361, AC026495.1, SLITRK3, PMPCB, NUBPL, CPD, TBL2, CD163L1, AC015813.4, EPHX4, SPC25, ITGBL1, ENSG00000220076, MORF4L2,
RPL14, TRPM7, ENSG00000225675, ZNF620, BBS7, MX2, AKIRIN1, RAMACL, FBXL18, PRDX3, CCDC51, ENPP4, CYP2E1, EIF4E3, PPP2R5B, MASP1, ZKSCAN3, FRG1, NDUFB11, UPP1, DFFB, SLC1A1, RPS18P3, AC026471.1, ENSG00000229694,
MT-RNR2, MCM4, ENSG00000224467, LINC02205, RRP7BP, HINT1, MRPL47, LINC02817, AC016999.1, HNRNPC, AHNAK2, ENSG00000216775, EP300, LTV1, OAT, AICDA, SFSWAP, INHBB, PURB, RNU6-1276P, IL21R, AL021153.1, ENSG00000281571, C6orf52, TP53TG5,
LRRC36, ZNF256, ENSG00000249881, ACAA2, TLL1, GLDC, ENSG00000226570, AL391262.1, AC002091.1, ERFL, LOC124902769, FUZ, ODAD2, ENSG00000249141, LINC02609, AL162231.2, UBN1, RANGRF, PPFIBP1, LOC101927839, HSF2, PIH1D2, STK40, GUSBP2, C2CD5,
AC093010.2, LPXN, MSRB3, AIP, AC011396.3, DNAJC3, MAZ, BRPF3, HECTD2, AC097639.1, AAMP, RPL26P10, XAB2, ADAMTS17, CACNA1A, ZNF485, FSBP, KANTR, CLDN14-AS1, EIF5, RABAC1, LOC124903629, PLEKHA4, ZBTB35, CPEB2-DT,
ENSG00000279491, AL590133.1, GPR107, YIPF4, GULP1, MIR4734, CCND2-AS1, PDK2, B4GAT1, LRRC8B, GIPC1, FAM228B, ENSG00000267706, CCNA1, AXL, TRA2B, ATXN7, RING1, MMP17, ENSG00000272146, AL049780.2, NAB1, SNORD33, SAMD4A, SPRED1,
NRSN2-AS1, RPL35A, BPNT1, ARHGAP22, TMC6, BCL9, DNAJC28, CRBN, PSMA8, TAB2, HCG15, NME1-NME2, ENSG00000268364, ENSG00000249085, TRMT6, APPBP2, ENSG00000177738, VGLL4, MCM3AP-AS1, SNORA24, ZNF718, LOC105372710, CBR4, GOLIM4, ENSG00000259943,
CAVIN3, DUSP7, PTK7, ATAD2B, TMEM107, CENPI, MCM2, AP001267.1, MKNK1, ATXN10, NEBL, LOC115308161, ENSG00000244265, DMWD, ITGA1, SLC71A2, CUTA, AKTIP, ENSG00000256028, EMC6, SIAH2, SBK3, ATP5F1A, ACTR1A, STAT4,
CELF2, KLHDC4, TMTC4, LYPLAL1-DT, AC026785.2, MAP4K3, AC010997.3, UBAC2, MKLN1, HDAC11-AS1, RNFT1-DT, GDI2, LINC00330, EMC3, LINC01816, MSMO1, QNG1, C11orf21, ODAPH, AC233280.1, LOC101928093, TOMM70, ENSG00000267001, LOC124904546, MTHFSD,
NKAPP1, KIF9, LHX6, GPS2, ENSG00000257624, MMUT, FAHD2B, RNF217-AS1, TLNRD1, AL691432.2, OXSM, ENSG00000214145, CYLD, CFAP300, EFCAB13, FBXW7, LINC02481, ENSG00000205464, TRIM65, ATP5F1B, CHLSN, RNU6-1231P, HNRNPR, AC244034.2, DCTN1,
LY6G5C, NCOR1, EPB41L4B, RFC1, ENSG00000280040, ZNF658, ZDHHC7, SAP130, CCDC137, ENSG00000253258, FAM117B, GBP1, RANBP2, RTP3, PIK3C3, AC017104.1, RAC1, LCMT2, EDRF1-DT, LOC730098, ENSG00000253125, GSN-AS1, ENSG00000248528, ENSG00000184068, VPS18,
ENSG00000255085, SEC14L5, ZNF473, UBE2C, ALK, ANXA2, ETFBKMT, NAALAD2, ENSG00000270024, RNU6-7, ACACA, SMYD5, JMY, NRAS, RPS6, ENSG00000278934, TBC1D4, TRGJP2, TMEM238, HMGN2, RPL23AP79, CDH24, AC004160.1, AL353801.1, DPH5,
SACK1A-AS1, ENSG00000243280, ODAD3, ENSG00000267905, LINC00540, DPM3, SLC13A3, SLC6A4, P2RY1, STAT2, ZNF335, BAHD1, OCIAD2, LINC02532, ENSG00000238141, CCDC186, ZNF501, AFF1, CDK19, KIF16B, GRB10, SNAPC2, ENSG00000271443, GSTO2, TMEM267,
MRPL16, CLDN4, LANCL2, CBL, PRPF39, TMEM184C, ENSG00000278144, SLC31A1, STAT3, U47924.2, KIF27, EIF4BP3, PDHA1, TMED7-TICAM2, DBR1, SMIM3, AL353651.1, SULT1C2, HUWE1, RNF113A, SELENOF, ARMH4, ZNF407, H2AZ1, NAPRT,
RAB2A, GCC1, ANKRD16, SLC12A9-AS1, OSGIN1, SLC38A4, PKN2, ENSG00000232486, ENSG00000234494, HECW2-AS1, C1GALT1C1, NR6A1, ENSG00000228175, TMED1, NFIL3, HPX, EIF2AK4, GCHFR, HAUS7, TRIM3, PLAAT3, KLF7, VEGFB, MKS1, OASL,
ENTPD3-AS1, LINC02615, PRXL2C, NR2F6, LENG1, AFG3L2, PAPOLB, LINC00973, NUCKS1, PPM1B, KLHL11, OLIG1, CDK16, MEIOC, MIR1302-3, CDK5RAP3, OXTR, ENSG00000215900, ENSG00000258539, BCL7A, DUT-AS1, CDCA7L, ZNF248, ITFG1, AGAP1,
ENSG00000260851, PDE8A, RNU6-1055P, SAMD5, ELOA, ARHGEF6, DLL3, CIAPIN1, ENSG00000269019, TMEM91, NT5DC1, AC093843.1, AC020910.5, RPS21, CENPC, COL4A4, DNAJB6, PLEKHF1, H2AC14, WDR82, INPPL1, RBM12B-DT, LINC00547, SATB2, AKNAD1,
GSTA4, AC006305.1, ENSG00000254131, ENSG00000254762, SUCO, CHODL, LYPLAL1, FCRLB, ENSG00000233797, SP2, ENSG00000232431, PXK, ATP6V0D1, TNRC6B, APCDD1L-DT, PRAC1, NR4A3, CTSO, SMCHD1, RNF5, ENSG00000254884, ESRRA, UNK, STARD10, RNF41,
PTPRH, PRRC1, RPL9P24, HAVCR2, AC022784.3, AC002368.1, TUBA4B, DVL1, DOP1A, SMIM14, ENSG00000249898, SEC23B, NFIA-AS1, OTUD6B-AS1, OGG1, RNF220, VPS50, LINC01776, RNPEPL1, VAMP7, SLC25A13, UTP15, SYBU, NFE2, ENSG00000178082,
OTP, PIGB, MATCAP1, CNOT1, ENSG00000233008, BCAS3, CFAP36, LIF-AS2, ADH5, TUBA4A, NDST2, EBP, ETV4, ZNF211, DGCR2, INTS10, TRAJ13, TMEM74, TAF8, MAP4K2, SUPT6H, ENSG00000244513, MED17, ARHGEF11, PTGER4,
SPTY2D1, SEPTIN7-DT, DOK2, EVC2, KLHL32, NPHP3-AS1, UBQLN1-AS1, GTF2I, SLC39A3, NKX6-1, MCUB, SLX9, POLR2B, DYNC1LI1, CWC22, ACTB, AC120498.9, SNORD65, ACAD10, ENSG00000248288, STAMBPL1, CACNB4, CLN5, SPICE1, MAP3K7CL,
HEATR5A-DT, CHSY1, HINT3, MPI, LINC00304, ENSG00000227634, RPL32P30, TAS1R3, OXA1L, ENSG00000268400, TMA7B, ENSG00000255121, PYGB, MARCHF6-DT, MARCHF6, RBL2, CNOT3, SERINC2, LRPAP1, PLAA, PLS1, ENSG00000258186, TENM3, TNIP2, RFX8,
TWF1, C1orf220, ENSG00000260992, SLC25A33, HNRNPF, SLF1, EPRS1, OTUD7A, ENSG00000249740, FAM184A, GFI1B, PTPRA, C6orf136, STRN3, PPT1, ENSG00000255073, ARAP3, HEXIM2-AS2, CORO1A, CYP3A5, FBXO17, FBXO46, CCDC138, CCDC102B, CHCHD10,
XPA, AC093627.1, KDELR3, KCNN4, PPP1R35, NFATC4, NDUFAF5, NOVA1, HASPIN, TMC1, ENSG00000242759, NR4A2, ENSG00000267348, LRSAM1, ENSG00000258674, LY75, RHOBTB1, LINC01409, PLOD2, ENSG00000282988, IER2, PAGR1, SCG5, LUC7L2, LINC00896,
PROCR, ENSG00000198923, GARS1, AC013480.1, ABRAXAS2, DCAF4, AQP4, ST6GALNAC4, LOC101927993, LINC01559, EIF2A, AC117465.1, SMIM15, RPS4X, SLC35A4, PRKAR2A-AS1, ZFP42, DYNC2I2, EHD4, NSUN5, ZEB1, UBXN10-AS1, TEX38, CCDC74B, ATXN2-AS,
HK1, PDXP-DT, SAT2, PALS2, AC142472.1, AC119427.1, ZNF852, RPE, H3C11, KAT2A, ERICH6, CRHBP, LOC100422418, SLC37A3, SRSF9, ENSG00000270673, CCNQ, ZNRF3-AS1, BRAP, SMAD6, NFE2L2, LINC00910, HRCT1, RPS6KA1, XAF1,
ENSG00000231454, CSGALNACT2-DT, TOLLIP-DT, RAP2C, MZT2A, AL732314.6, SLC9A3, TYW2, DSN1, IL6, AC091173.1, NDUFA8, USP32, COPS3, SEMA4D, GPR75, RAB30-DT, ZSCAN2, MRFAP1, COQ3, VPS26C, HSPE1, ENSG00000272523, RFNG, AL355490.2,
ELP5, CNN1, FAM47E, RSPO3, AC106028.5, SYP, ENSG00000234775, TTC3, LINC02028, ZNF212, ANKRD46, BCAP31, AC106028.2, LINC02987, AC003092.1, ZBTB9, SPAG8, TRAIP, RBAK-RBAKDN, MIR4520-1, LNP1, MAPK6-DT, TEN1-CDK3, ZBTB7A, SMU1,
GADD45GIP1, ENSG00000253257, ABCD2, RHBDF1, MARCHF5, DLGAP5, SNORD12B, MAP3K7, ENSG00000275361, RNU6-1, ZMYM6, SLC43A1, AL136131.3, CRYBG3, ENSG00000254552, CTNNA1-AS1, ENSG00000273724, AC005786.2, NAGA, LLGL2, TCF23, ABHD17B, RAP2B, TERT, SCAT1,
CTNNBIP1, NCLN, ENSG00000256646, RMP24, MTG2, HSD17B6, SPIN2B, MFF, APOBEC3B, FLYWCH1, TASL, BCL2L2, ATP6V0A2, CHRAC1, SF3A1, KTN1-AS1, AC005486.1, SCO1, SCGB3A1, PXT1, HNF4G, CELSR2, TGFA, UCKL1-AS1, PANK4,
ENSG00000259080, RPGRIP1, YDJC, MAGEF1, MAN1B1-DT, PDIA4, ZNF782, MT-ND1, ENSG00000268049, SLC6A13, KNTC1, UBL7-DT, KIAA0319L, MRPL39, HNRNPL, ID1, ENSG00000233387, CENPS, TMIGD3, MARS2, RXFP4, LARP4, ENSG00000219993, LTBR, MIR223HG,
RPS24, TMEM184A, WDFY3-AS2, BDH1, SCFD1, RAD51C, SH2D4A, LINC02739, ZNF813, ENSG00000233509, TMEM106C, MRPL48, SDAD1P1, MTDH, IPO8, TUBD1, IFT80, RNU5B-1, MIR574, ADAMTS1, MPG, MAD2L2, SMDT1, WIPI1, C2,
REXO4, NAA16, THOC3, PIGX, ZC3H10, ENSG00000253618, MRPL35, RIF1, STK16, AC125603.3, MTMR7, LINC01134, SDC3, RBPMS, PCDHGB1, DHX15, NKX2-4, FER1L5, MSL1, RETSAT, ENSG00000237728, LINC01255, RNF217, ENSG00000268750, CALM2
